Toxoplasmosis
Homo sapiens, miEAA, KEGG mature

microRNAs (1496):
hsa-let-7a-2-3p, hsa-let-7a-3p, hsa-let-7a-5p, hsa-let-7b-3p, hsa-let-7b-5p, hsa-let-7c-5p, hsa-let-7d-5p, hsa-let-7e-5p, hsa-let-7f-1-3p, hsa-let-7f-2-3p, hsa-let-7f-5p, hsa-let-7g-3p, hsa-let-7g-5p, hsa-let-7i-5p, hsa-miR-1-3p, hsa-miR-100-5p, hsa-miR-101-3p, hsa-miR-101-5p, hsa-miR-103a-2-5p, hsa-miR-103a-3p, hsa-miR-103b, hsa-miR-105-5p, hsa-miR-106a-3p, hsa-miR-106a-5p, hsa-miR-106b-5p,
hsa-miR-107, hsa-miR-10a-3p, hsa-miR-10a-5p, hsa-miR-10b-5p, hsa-miR-1178-3p, hsa-miR-1178-5p, hsa-miR-1181, hsa-miR-1183, hsa-miR-1185-1-3p, hsa-miR-1185-2-3p, hsa-miR-1193, hsa-miR-1200, hsa-miR-1205, hsa-miR-1207-5p, hsa-miR-1208, hsa-miR-122-5p, hsa-miR-1224-5p, hsa-miR-1225-3p, hsa-miR-1226-3p, hsa-miR-1226-5p, hsa-miR-1227-5p, hsa-miR-1228-3p, hsa-miR-1229-5p, hsa-miR-122b-3p, hsa-miR-1233-3p,
hsa-miR-1233-5p, hsa-miR-1234-3p, hsa-miR-1236-3p, hsa-miR-1237-3p, hsa-miR-1237-5p, hsa-miR-124-3p, hsa-miR-124-5p, hsa-miR-1244, hsa-miR-1245b-3p, hsa-miR-1247-3p, hsa-miR-1248, hsa-miR-1249-5p, hsa-miR-1250-3p, hsa-miR-1251-5p, hsa-miR-1253, hsa-miR-1255a, hsa-miR-1255b-5p, hsa-miR-1258, hsa-miR-125a-3p, hsa-miR-125a-5p, hsa-miR-125b-5p, hsa-miR-126-3p, hsa-miR-126-5p, hsa-miR-1260a, hsa-miR-1260b,
hsa-miR-1261, hsa-miR-1262, hsa-miR-1265, hsa-miR-1267, hsa-miR-1268a, hsa-miR-1268b, hsa-miR-127-3p, hsa-miR-1272, hsa-miR-1273h-5p, hsa-miR-1275, hsa-miR-1276, hsa-miR-1277-5p, hsa-miR-128-1-5p, hsa-miR-128-2-5p, hsa-miR-128-3p, hsa-miR-1281, hsa-miR-1283, hsa-miR-1284, hsa-miR-1285-3p, hsa-miR-1287-3p, hsa-miR-1288-5p, hsa-miR-1289, hsa-miR-129-5p, hsa-miR-1292-3p, hsa-miR-1292-5p,
hsa-miR-1293, hsa-miR-1294, hsa-miR-1295b-3p, hsa-miR-1296-3p, hsa-miR-1296-5p, hsa-miR-1297, hsa-miR-1303, hsa-miR-1304-3p, hsa-miR-1304-5p, hsa-miR-1305, hsa-miR-1306-3p, hsa-miR-1306-5p, hsa-miR-1307-3p, hsa-miR-130a-3p, hsa-miR-130a-5p, hsa-miR-130b-3p, hsa-miR-130b-5p, hsa-miR-132-3p, hsa-miR-1321, hsa-miR-1322, hsa-miR-1324, hsa-miR-133a-3p, hsa-miR-133b, hsa-miR-134-5p, hsa-miR-1343-5p,
hsa-miR-135a-5p, hsa-miR-135b-5p, hsa-miR-136-5p, hsa-miR-137-3p, hsa-miR-138-2-3p, hsa-miR-138-5p, hsa-miR-139-5p, hsa-miR-140-3p, hsa-miR-140-5p, hsa-miR-141-3p, hsa-miR-141-5p, hsa-miR-142-3p, hsa-miR-142-5p, hsa-miR-143-3p, hsa-miR-143-5p, hsa-miR-144-3p, hsa-miR-145-5p, hsa-miR-1468-3p, hsa-miR-146a-3p, hsa-miR-146a-5p, hsa-miR-146b-3p, hsa-miR-146b-5p, hsa-miR-1470, hsa-miR-148a-3p, hsa-miR-148a-5p,
hsa-miR-148b-3p, hsa-miR-149-3p, hsa-miR-149-5p, hsa-miR-150-3p, hsa-miR-150-5p, hsa-miR-151a-3p, hsa-miR-151a-5p, hsa-miR-151b, hsa-miR-152-3p, hsa-miR-153-3p, hsa-miR-153-5p, hsa-miR-154-3p, hsa-miR-154-5p, hsa-miR-155-3p, hsa-miR-155-5p, hsa-miR-15a-3p, hsa-miR-15a-5p, hsa-miR-15b-3p, hsa-miR-15b-5p, hsa-miR-16-1-3p, hsa-miR-16-2-3p, hsa-miR-16-5p, hsa-miR-17-5p, hsa-miR-181a-2-3p, hsa-miR-181a-5p,
hsa-miR-181b-2-3p, hsa-miR-181b-3p, hsa-miR-181b-5p, hsa-miR-181c-5p, hsa-miR-181d-5p, hsa-miR-182-5p, hsa-miR-1827, hsa-miR-183-3p, hsa-miR-183-5p, hsa-miR-184, hsa-miR-185-3p, hsa-miR-185-5p, hsa-miR-186-3p, hsa-miR-186-5p, hsa-miR-187-3p, hsa-miR-187-5p, hsa-miR-188-3p, hsa-miR-188-5p, hsa-miR-18a-3p, hsa-miR-18a-5p, hsa-miR-18b-3p, hsa-miR-18b-5p, hsa-miR-1908-5p, hsa-miR-1909-3p, hsa-miR-190a-3p,
hsa-miR-190b-5p, hsa-miR-1910-3p, hsa-miR-1910-5p, hsa-miR-1913, hsa-miR-1914-3p, hsa-miR-1914-5p, hsa-miR-1915-3p, hsa-miR-1915-5p, hsa-miR-192-3p, hsa-miR-192-5p, hsa-miR-193a-3p, hsa-miR-193b-3p, hsa-miR-193b-5p, hsa-miR-194-5p, hsa-miR-195-3p, hsa-miR-195-5p, hsa-miR-196a-3p, hsa-miR-196a-5p, hsa-miR-196b-5p, hsa-miR-197-3p, hsa-miR-197-5p, hsa-miR-1972, hsa-miR-1976, hsa-miR-198, hsa-miR-199a-3p,
hsa-miR-199a-5p, hsa-miR-199b-3p, hsa-miR-199b-5p, hsa-miR-19a-3p, hsa-miR-19b-1-5p, hsa-miR-19b-3p, hsa-miR-200a-3p, hsa-miR-200b-3p, hsa-miR-200c-3p, hsa-miR-203a-3p, hsa-miR-203b-3p, hsa-miR-204-5p, hsa-miR-205-3p, hsa-miR-205-5p, hsa-miR-2054, hsa-miR-206, hsa-miR-208a-3p, hsa-miR-208b-3p, hsa-miR-20a-5p, hsa-miR-20b-5p, hsa-miR-21-3p, hsa-miR-21-5p, hsa-miR-211-5p, hsa-miR-2110, hsa-miR-2113,
hsa-miR-2114-5p, hsa-miR-2116-3p, hsa-miR-2117, hsa-miR-212-3p, hsa-miR-212-5p, hsa-miR-214-3p, hsa-miR-214-5p, hsa-miR-215-3p, hsa-miR-215-5p, hsa-miR-216a-3p, hsa-miR-216a-5p, hsa-miR-216b-5p, hsa-miR-218-1-3p, hsa-miR-218-5p, hsa-miR-219a-1-3p, hsa-miR-219b-5p, hsa-miR-22-3p, hsa-miR-22-5p, hsa-miR-221-3p, hsa-miR-221-5p, hsa-miR-222-3p, hsa-miR-222-5p, hsa-miR-223-3p, hsa-miR-223-5p, hsa-miR-224-5p,
hsa-miR-2276-3p, hsa-miR-2276-5p, hsa-miR-2277-3p, hsa-miR-2355-5p, hsa-miR-2392, hsa-miR-23a-3p, hsa-miR-23a-5p, hsa-miR-23b-3p, hsa-miR-23b-5p, hsa-miR-23c, hsa-miR-24-2-5p, hsa-miR-24-3p, hsa-miR-2467-3p, hsa-miR-25-3p, hsa-miR-2682-3p, hsa-miR-2682-5p, hsa-miR-26a-1-3p, hsa-miR-26a-2-3p, hsa-miR-26a-5p, hsa-miR-26b-3p, hsa-miR-26b-5p, hsa-miR-27a-3p, hsa-miR-27a-5p, hsa-miR-27b-3p, hsa-miR-28-5p,
hsa-miR-2861, hsa-miR-296-3p, hsa-miR-296-5p, hsa-miR-297, hsa-miR-298, hsa-miR-299-5p, hsa-miR-29a-3p, hsa-miR-29a-5p, hsa-miR-29b-1-5p, hsa-miR-29b-3p, hsa-miR-29c-3p, hsa-miR-300, hsa-miR-301a-3p, hsa-miR-301a-5p, hsa-miR-301b-3p, hsa-miR-301b-5p, hsa-miR-302a-3p, hsa-miR-302a-5p, hsa-miR-302b-3p, hsa-miR-302c-3p, hsa-miR-302d-3p, hsa-miR-302e, hsa-miR-302f, hsa-miR-3064-3p, hsa-miR-3065-3p,
hsa-miR-3074-5p, hsa-miR-30a-3p, hsa-miR-30a-5p, hsa-miR-30b-3p, hsa-miR-30b-5p, hsa-miR-30c-1-3p, hsa-miR-30c-2-3p, hsa-miR-30c-5p, hsa-miR-30d-3p, hsa-miR-30d-5p, hsa-miR-30e-3p, hsa-miR-30e-5p, hsa-miR-31-3p, hsa-miR-3120-3p, hsa-miR-3121-3p, hsa-miR-3121-5p, hsa-miR-3122, hsa-miR-3124-3p, hsa-miR-3125, hsa-miR-3126-5p, hsa-miR-3129-5p, hsa-miR-3132, hsa-miR-3133, hsa-miR-3134, hsa-miR-3135b,
hsa-miR-3137, hsa-miR-3139, hsa-miR-3140-3p, hsa-miR-3140-5p, hsa-miR-3145-5p, hsa-miR-3148, hsa-miR-3149, hsa-miR-3150a-3p, hsa-miR-3150b-3p, hsa-miR-3151-5p, hsa-miR-3152-3p, hsa-miR-3152-5p, hsa-miR-3154, hsa-miR-3155a, hsa-miR-3155b, hsa-miR-3156-3p, hsa-miR-3156-5p, hsa-miR-3157-3p, hsa-miR-3157-5p, hsa-miR-3159, hsa-miR-3160-3p, hsa-miR-3161, hsa-miR-3162-3p, hsa-miR-3162-5p, hsa-miR-3163,
hsa-miR-3164, hsa-miR-3165, hsa-miR-3166, hsa-miR-3170, hsa-miR-3174, hsa-miR-3175, hsa-miR-3176, hsa-miR-3179, hsa-miR-3180, hsa-miR-3180-3p, hsa-miR-3182, hsa-miR-3183, hsa-miR-3184-5p, hsa-miR-3187-3p, hsa-miR-3187-5p, hsa-miR-3189-3p, hsa-miR-3190-5p, hsa-miR-3191-5p, hsa-miR-3196, hsa-miR-3198, hsa-miR-3199, hsa-miR-32-3p, hsa-miR-32-5p, hsa-miR-3201, hsa-miR-3202,
hsa-miR-320a-3p, hsa-miR-320b, hsa-miR-320c, hsa-miR-320d, hsa-miR-323a-3p, hsa-miR-324-3p, hsa-miR-324-5p, hsa-miR-326, hsa-miR-328-3p, hsa-miR-329-3p, hsa-miR-329-5p, hsa-miR-330-5p, hsa-miR-331-3p, hsa-miR-335-3p, hsa-miR-335-5p, hsa-miR-337-3p, hsa-miR-338-5p, hsa-miR-339-3p, hsa-miR-339-5p, hsa-miR-33a-3p, hsa-miR-33a-5p, hsa-miR-33b-5p, hsa-miR-340-5p, hsa-miR-342-3p, hsa-miR-342-5p,
hsa-miR-345-3p, hsa-miR-345-5p, hsa-miR-346, hsa-miR-34a-3p, hsa-miR-34a-5p, hsa-miR-34b-3p, hsa-miR-34b-5p, hsa-miR-34c-3p, hsa-miR-34c-5p, hsa-miR-3529-3p, hsa-miR-3605-5p, hsa-miR-3606-5p, hsa-miR-3609, hsa-miR-361-3p, hsa-miR-361-5p, hsa-miR-3612, hsa-miR-3613-3p, hsa-miR-3614-3p, hsa-miR-3614-5p, hsa-miR-3615, hsa-miR-3616-5p, hsa-miR-3617-5p, hsa-miR-3619-3p, hsa-miR-3619-5p, hsa-miR-362-3p,
hsa-miR-362-5p, hsa-miR-3622a-3p, hsa-miR-3622b-3p, hsa-miR-3622b-5p, hsa-miR-363-3p, hsa-miR-363-5p, hsa-miR-3650, hsa-miR-3652, hsa-miR-3658, hsa-miR-365a-3p, hsa-miR-365a-5p, hsa-miR-365b-3p, hsa-miR-365b-5p, hsa-miR-3661, hsa-miR-3662, hsa-miR-3663-5p, hsa-miR-3664-3p, hsa-miR-3664-5p, hsa-miR-3665, hsa-miR-3666, hsa-miR-3667-3p, hsa-miR-3668, hsa-miR-367-5p, hsa-miR-3671, hsa-miR-3672,
hsa-miR-3674, hsa-miR-3678-5p, hsa-miR-3679-3p, hsa-miR-3680-3p, hsa-miR-3680-5p, hsa-miR-3681-3p, hsa-miR-3682-5p, hsa-miR-3685, hsa-miR-3688-5p, hsa-miR-3689a-3p, hsa-miR-3689a-5p, hsa-miR-3689b-3p, hsa-miR-3689b-5p, hsa-miR-3689c, hsa-miR-3689d, hsa-miR-3689e, hsa-miR-3689f, hsa-miR-3690, hsa-miR-3691-3p, hsa-miR-3691-5p, hsa-miR-3692-3p, hsa-miR-370-3p, hsa-miR-370-5p, hsa-miR-3714, hsa-miR-371a-5p,
hsa-miR-371b-3p, hsa-miR-371b-5p, hsa-miR-372-3p, hsa-miR-372-5p, hsa-miR-373-3p, hsa-miR-373-5p, hsa-miR-374a-3p, hsa-miR-374a-5p, hsa-miR-374b-3p, hsa-miR-374b-5p, hsa-miR-375-3p, hsa-miR-376a-3p, hsa-miR-376b-3p, hsa-miR-376c-3p, hsa-miR-377-3p, hsa-miR-377-5p, hsa-miR-378a-3p, hsa-miR-378a-5p, hsa-miR-378b, hsa-miR-378c, hsa-miR-378d, hsa-miR-378e, hsa-miR-378f, hsa-miR-378h, hsa-miR-378i,
hsa-miR-379-3p, hsa-miR-380-3p, hsa-miR-381-3p, hsa-miR-382-3p, hsa-miR-382-5p, hsa-miR-383-3p, hsa-miR-384, hsa-miR-3910, hsa-miR-3913-3p, hsa-miR-3913-5p, hsa-miR-3914, hsa-miR-3915, hsa-miR-3916, hsa-miR-3918, hsa-miR-3919, hsa-miR-3921, hsa-miR-3922-3p, hsa-miR-3926, hsa-miR-3927-3p, hsa-miR-3927-5p, hsa-miR-3928-3p, hsa-miR-3929, hsa-miR-3936, hsa-miR-3937, hsa-miR-3940-3p,
hsa-miR-3941, hsa-miR-3942-3p, hsa-miR-3960, hsa-miR-3973, hsa-miR-3976, hsa-miR-3978, hsa-miR-409-3p, hsa-miR-409-5p, hsa-miR-410-3p, hsa-miR-410-5p, hsa-miR-411-3p, hsa-miR-411-5p, hsa-miR-412-3p, hsa-miR-421, hsa-miR-422a, hsa-miR-423-3p, hsa-miR-423-5p, hsa-miR-424-5p, hsa-miR-425-3p, hsa-miR-425-5p, hsa-miR-4251, hsa-miR-4252, hsa-miR-4253, hsa-miR-4255, hsa-miR-4257,
hsa-miR-4260, hsa-miR-4261, hsa-miR-4262, hsa-miR-4263, hsa-miR-4264, hsa-miR-4266, hsa-miR-4270, hsa-miR-4271, hsa-miR-4272, hsa-miR-4273, hsa-miR-4274, hsa-miR-4275, hsa-miR-4279, hsa-miR-4280, hsa-miR-4282, hsa-miR-4284, hsa-miR-4286, hsa-miR-4287, hsa-miR-4288, hsa-miR-4289, hsa-miR-429, hsa-miR-4291, hsa-miR-4292, hsa-miR-4294, hsa-miR-4295,
hsa-miR-4297, hsa-miR-4300, hsa-miR-4301, hsa-miR-4302, hsa-miR-4306, hsa-miR-4307, hsa-miR-4308, hsa-miR-4309, hsa-miR-431-5p, hsa-miR-4311, hsa-miR-4312, hsa-miR-4313, hsa-miR-4316, hsa-miR-4318, hsa-miR-4320, hsa-miR-4324, hsa-miR-4325, hsa-miR-4327, hsa-miR-4328, hsa-miR-4329, hsa-miR-433-3p, hsa-miR-4420, hsa-miR-4421, hsa-miR-4422, hsa-miR-4423-3p,
hsa-miR-4423-5p, hsa-miR-4424, hsa-miR-4426, hsa-miR-4428, hsa-miR-4430, hsa-miR-4433a-3p, hsa-miR-4433b-3p, hsa-miR-4434, hsa-miR-4435, hsa-miR-4436a, hsa-miR-4436b-3p, hsa-miR-4436b-5p, hsa-miR-4438, hsa-miR-4441, hsa-miR-4442, hsa-miR-4446-5p, hsa-miR-4447, hsa-miR-4451, hsa-miR-4452, hsa-miR-4454, hsa-miR-4455, hsa-miR-4456, hsa-miR-4458, hsa-miR-4465, hsa-miR-4467,
hsa-miR-4468, hsa-miR-4469, hsa-miR-4471, hsa-miR-4472, hsa-miR-4474-5p, hsa-miR-4476, hsa-miR-4477a, hsa-miR-4478, hsa-miR-448, hsa-miR-4480, hsa-miR-4481, hsa-miR-4482-3p, hsa-miR-4483, hsa-miR-4484, hsa-miR-4485-5p, hsa-miR-4487, hsa-miR-4488, hsa-miR-4493, hsa-miR-4495, hsa-miR-4496, hsa-miR-4499, hsa-miR-449a, hsa-miR-449b-3p, hsa-miR-449b-5p, hsa-miR-449c-5p,
hsa-miR-4500, hsa-miR-4505, hsa-miR-450a-1-3p, hsa-miR-450a-2-3p, hsa-miR-450a-5p, hsa-miR-450b-5p, hsa-miR-4510, hsa-miR-4511, hsa-miR-4512, hsa-miR-4513, hsa-miR-4514, hsa-miR-4516, hsa-miR-4517, hsa-miR-451a, hsa-miR-451b, hsa-miR-452-5p, hsa-miR-4520-3p, hsa-miR-4521, hsa-miR-4522, hsa-miR-4524a-3p, hsa-miR-4524a-5p, hsa-miR-4524b-3p, hsa-miR-4524b-5p, hsa-miR-4525, hsa-miR-4527,
hsa-miR-4529-5p, hsa-miR-4530, hsa-miR-4531, hsa-miR-4533, hsa-miR-4534, hsa-miR-4537, hsa-miR-4539, hsa-miR-454-3p, hsa-miR-454-5p, hsa-miR-455-3p, hsa-miR-4632-5p, hsa-miR-4633-5p, hsa-miR-4635, hsa-miR-4638-3p, hsa-miR-4638-5p, hsa-miR-4639-3p, hsa-miR-4639-5p, hsa-miR-4643, hsa-miR-4644, hsa-miR-4645-5p, hsa-miR-4647, hsa-miR-4649-3p, hsa-miR-4650-5p, hsa-miR-4651, hsa-miR-4653-5p,
hsa-miR-4659a-3p, hsa-miR-4659b-3p, hsa-miR-466, hsa-miR-4662a-5p, hsa-miR-4662b, hsa-miR-4664-5p, hsa-miR-4665-5p, hsa-miR-4666a-3p, hsa-miR-4666a-5p, hsa-miR-4666b, hsa-miR-4667-3p, hsa-miR-4668-3p, hsa-miR-4668-5p, hsa-miR-4670-3p, hsa-miR-4670-5p, hsa-miR-4672, hsa-miR-4673, hsa-miR-4675, hsa-miR-4676-3p, hsa-miR-4676-5p, hsa-miR-4677-5p, hsa-miR-4678, hsa-miR-4679, hsa-miR-4680-3p, hsa-miR-4680-5p,
hsa-miR-4681, hsa-miR-4682, hsa-miR-4684-5p, hsa-miR-4685-3p, hsa-miR-4685-5p, hsa-miR-4689, hsa-miR-4690-3p, hsa-miR-4691-3p, hsa-miR-4691-5p, hsa-miR-4692, hsa-miR-4693-5p, hsa-miR-4694-3p, hsa-miR-4695-3p, hsa-miR-4695-5p, hsa-miR-4697-3p, hsa-miR-4697-5p, hsa-miR-4698, hsa-miR-4701-3p, hsa-miR-4701-5p, hsa-miR-4703-3p, hsa-miR-4704-3p, hsa-miR-4705, hsa-miR-4706, hsa-miR-4708-3p, hsa-miR-4708-5p,
hsa-miR-4709-3p, hsa-miR-4709-5p, hsa-miR-4710, hsa-miR-4711-3p, hsa-miR-4711-5p, hsa-miR-4712-3p, hsa-miR-4713-5p, hsa-miR-4715-3p, hsa-miR-4716-5p, hsa-miR-4717-5p, hsa-miR-4719, hsa-miR-4720-3p, hsa-miR-4720-5p, hsa-miR-4722-3p, hsa-miR-4722-5p, hsa-miR-4723-3p, hsa-miR-4723-5p, hsa-miR-4725-3p, hsa-miR-4725-5p, hsa-miR-4726-3p, hsa-miR-4728-5p, hsa-miR-4729, hsa-miR-4731-3p, hsa-miR-4731-5p, hsa-miR-4733-5p,
hsa-miR-4735-3p, hsa-miR-4735-5p, hsa-miR-4736, hsa-miR-4738-3p, hsa-miR-4739, hsa-miR-4741, hsa-miR-4742-3p, hsa-miR-4743-5p, hsa-miR-4745-5p, hsa-miR-4749-3p, hsa-miR-4749-5p, hsa-miR-4753-3p, hsa-miR-4753-5p, hsa-miR-4755-3p, hsa-miR-4755-5p, hsa-miR-4756-3p, hsa-miR-4756-5p, hsa-miR-4757-3p, hsa-miR-4757-5p, hsa-miR-4761-3p, hsa-miR-4761-5p, hsa-miR-4762-5p, hsa-miR-4763-3p, hsa-miR-4764-5p, hsa-miR-4766-5p,
hsa-miR-4768-3p, hsa-miR-4768-5p, hsa-miR-4770, hsa-miR-4772-3p, hsa-miR-4773, hsa-miR-4774-3p, hsa-miR-4775, hsa-miR-4776-5p, hsa-miR-4778-3p, hsa-miR-4779, hsa-miR-4781-3p, hsa-miR-4781-5p, hsa-miR-4782-3p, hsa-miR-4784, hsa-miR-4786-5p, hsa-miR-4789-3p, hsa-miR-4789-5p, hsa-miR-4791, hsa-miR-4793-3p, hsa-miR-4793-5p, hsa-miR-4795-3p, hsa-miR-4795-5p, hsa-miR-4796-3p, hsa-miR-4797-3p, hsa-miR-4797-5p,
hsa-miR-4798-3p, hsa-miR-4799-3p, hsa-miR-4801, hsa-miR-4803, hsa-miR-4804-3p, hsa-miR-4804-5p, hsa-miR-483-3p, hsa-miR-483-5p, hsa-miR-484, hsa-miR-485-5p, hsa-miR-486-5p, hsa-miR-487a-3p, hsa-miR-488-5p, hsa-miR-490-3p, hsa-miR-491-5p, hsa-miR-493-5p, hsa-miR-494-3p, hsa-miR-495-3p, hsa-miR-495-5p, hsa-miR-496, hsa-miR-497-3p, hsa-miR-497-5p, hsa-miR-498-5p, hsa-miR-499a-3p, hsa-miR-499a-5p,
hsa-miR-499b-3p, hsa-miR-5000-3p, hsa-miR-5000-5p, hsa-miR-5002-5p, hsa-miR-5003-5p, hsa-miR-5006-3p, hsa-miR-5007-5p, hsa-miR-5008-3p, hsa-miR-5009-3p, hsa-miR-5009-5p, hsa-miR-500a-3p, hsa-miR-500a-5p, hsa-miR-500b-3p, hsa-miR-500b-5p, hsa-miR-501-5p, hsa-miR-5010-3p, hsa-miR-5010-5p, hsa-miR-5011-3p, hsa-miR-5011-5p, hsa-miR-502-5p, hsa-miR-503-3p, hsa-miR-503-5p, hsa-miR-504-3p, hsa-miR-505-3p, hsa-miR-506-5p,
hsa-miR-507, hsa-miR-508-3p, hsa-miR-508-5p, hsa-miR-5087, hsa-miR-5089-3p, hsa-miR-5089-5p, hsa-miR-509-3p, hsa-miR-5094, hsa-miR-510-3p, hsa-miR-510-5p, hsa-miR-511-3p, hsa-miR-512-3p, hsa-miR-513a-5p, hsa-miR-513b-3p, hsa-miR-513b-5p, hsa-miR-513c-5p, hsa-miR-514b-5p, hsa-miR-5187-5p, hsa-miR-5189-5p, hsa-miR-518a-5p, hsa-miR-518c-5p, hsa-miR-5190, hsa-miR-5193, hsa-miR-5194, hsa-miR-5196-3p,
hsa-miR-5197-3p, hsa-miR-5197-5p, hsa-miR-519a-3p, hsa-miR-519b-3p, hsa-miR-519c-3p, hsa-miR-519d-3p, hsa-miR-520a-3p, hsa-miR-520a-5p, hsa-miR-520b-3p, hsa-miR-520c-3p, hsa-miR-520d-3p, hsa-miR-520d-5p, hsa-miR-520e-3p, hsa-miR-520g-3p, hsa-miR-520h, hsa-miR-524-5p, hsa-miR-525-5p, hsa-miR-526b-3p, hsa-miR-526b-5p, hsa-miR-527, hsa-miR-532-3p, hsa-miR-532-5p, hsa-miR-539-5p, hsa-miR-541-3p, hsa-miR-541-5p,
hsa-miR-542-3p, hsa-miR-544a, hsa-miR-544b, hsa-miR-545-3p, hsa-miR-548a-3p, hsa-miR-548a-5p, hsa-miR-548ab, hsa-miR-548ac, hsa-miR-548ad-5p, hsa-miR-548ae-3p, hsa-miR-548ae-5p, hsa-miR-548ah-3p, hsa-miR-548ah-5p, hsa-miR-548aj-3p, hsa-miR-548aj-5p, hsa-miR-548ak, hsa-miR-548am-3p, hsa-miR-548am-5p, hsa-miR-548an, hsa-miR-548ap-5p, hsa-miR-548aq-3p, hsa-miR-548aq-5p, hsa-miR-548ar-3p, hsa-miR-548ar-5p, hsa-miR-548as-3p,
hsa-miR-548as-5p, hsa-miR-548at-5p, hsa-miR-548au-3p, hsa-miR-548au-5p, hsa-miR-548av-5p, hsa-miR-548aw, hsa-miR-548ay-5p, hsa-miR-548az-3p, hsa-miR-548az-5p, hsa-miR-548b-3p, hsa-miR-548b-5p, hsa-miR-548bb-3p, hsa-miR-548bb-5p, hsa-miR-548c-3p, hsa-miR-548c-5p, hsa-miR-548d-3p, hsa-miR-548d-5p, hsa-miR-548e-3p, hsa-miR-548e-5p, hsa-miR-548f-3p, hsa-miR-548f-5p, hsa-miR-548g-3p, hsa-miR-548g-5p, hsa-miR-548h-3p, hsa-miR-548h-5p,
hsa-miR-548i, hsa-miR-548j-3p, hsa-miR-548j-5p, hsa-miR-548k, hsa-miR-548l, hsa-miR-548m, hsa-miR-548n, hsa-miR-548o-5p, hsa-miR-548p, hsa-miR-548q, hsa-miR-548s, hsa-miR-548t-5p, hsa-miR-548w, hsa-miR-548x-3p, hsa-miR-548x-5p, hsa-miR-548y, hsa-miR-548z, hsa-miR-550a-3p, hsa-miR-552-3p, hsa-miR-552-5p, hsa-miR-556-5p, hsa-miR-557, hsa-miR-5571-3p, hsa-miR-5572, hsa-miR-5579-5p,
hsa-miR-558, hsa-miR-5580-3p, hsa-miR-5581-3p, hsa-miR-5581-5p, hsa-miR-5582-3p, hsa-miR-5582-5p, hsa-miR-5583-3p, hsa-miR-5584-3p, hsa-miR-5586-3p, hsa-miR-5587-5p, hsa-miR-5588-3p, hsa-miR-5588-5p, hsa-miR-5589-3p, hsa-miR-5589-5p, hsa-miR-559, hsa-miR-5590-3p, hsa-miR-5591-5p, hsa-miR-562, hsa-miR-564, hsa-miR-567, hsa-miR-568, hsa-miR-5680, hsa-miR-5681a, hsa-miR-5681b, hsa-miR-5682,
hsa-miR-5683, hsa-miR-5684, hsa-miR-5685, hsa-miR-5688, hsa-miR-569, hsa-miR-5690, hsa-miR-5692a, hsa-miR-5693, hsa-miR-5694, hsa-miR-5696, hsa-miR-5697, hsa-miR-5698, hsa-miR-5699-3p, hsa-miR-570-3p, hsa-miR-5703, hsa-miR-571, hsa-miR-573, hsa-miR-574-3p, hsa-miR-574-5p, hsa-miR-575, hsa-miR-576-5p, hsa-miR-5787, hsa-miR-579-3p, hsa-miR-580-3p, hsa-miR-582-5p,
hsa-miR-583, hsa-miR-584-5p, hsa-miR-585-3p, hsa-miR-585-5p, hsa-miR-587, hsa-miR-588, hsa-miR-589-5p, hsa-miR-590-3p, hsa-miR-590-5p, hsa-miR-591, hsa-miR-593-3p, hsa-miR-595, hsa-miR-599, hsa-miR-603, hsa-miR-605-3p, hsa-miR-605-5p, hsa-miR-607, hsa-miR-6072, hsa-miR-6073, hsa-miR-6074, hsa-miR-6076, hsa-miR-6077, hsa-miR-6079, hsa-miR-608, hsa-miR-6081,
hsa-miR-6083, hsa-miR-6085, hsa-miR-6086, hsa-miR-6088, hsa-miR-6089, hsa-miR-6090, hsa-miR-612, hsa-miR-6124, hsa-miR-6126, hsa-miR-6127, hsa-miR-6129, hsa-miR-6130, hsa-miR-6131, hsa-miR-6132, hsa-miR-6133, hsa-miR-6134, hsa-miR-615-3p, hsa-miR-616-3p, hsa-miR-616-5p, hsa-miR-618, hsa-miR-619-3p, hsa-miR-619-5p, hsa-miR-622, hsa-miR-623, hsa-miR-625-3p,
hsa-miR-625-5p, hsa-miR-626, hsa-miR-627-3p, hsa-miR-627-5p, hsa-miR-628-5p, hsa-miR-629-3p, hsa-miR-630, hsa-miR-631, hsa-miR-632, hsa-miR-633, hsa-miR-637, hsa-miR-640, hsa-miR-641, hsa-miR-642a-5p, hsa-miR-642b-5p, hsa-miR-643, hsa-miR-646, hsa-miR-6499-3p, hsa-miR-650, hsa-miR-6500-3p, hsa-miR-6501-5p, hsa-miR-6503-3p, hsa-miR-6503-5p, hsa-miR-6506-5p, hsa-miR-6507-3p,
hsa-miR-6507-5p, hsa-miR-6509-3p, hsa-miR-6509-5p, hsa-miR-651-3p, hsa-miR-6510-5p, hsa-miR-6511a-3p, hsa-miR-6511a-5p, hsa-miR-6511b-3p, hsa-miR-6511b-5p, hsa-miR-6512-3p, hsa-miR-6513-5p, hsa-miR-6514-3p, hsa-miR-6514-5p, hsa-miR-6516-5p, hsa-miR-652-3p, hsa-miR-653-5p, hsa-miR-654-3p, hsa-miR-654-5p, hsa-miR-655-5p, hsa-miR-656-3p, hsa-miR-657, hsa-miR-660-3p, hsa-miR-661, hsa-miR-663a, hsa-miR-664a-3p,
hsa-miR-664b-3p, hsa-miR-665, hsa-miR-668-3p, hsa-miR-6715b-3p, hsa-miR-6716-5p, hsa-miR-6720-5p, hsa-miR-6721-5p, hsa-miR-6722-3p, hsa-miR-6726-5p, hsa-miR-6727-3p, hsa-miR-6731-5p, hsa-miR-6732-3p, hsa-miR-6732-5p, hsa-miR-6733-3p, hsa-miR-6734-3p, hsa-miR-6734-5p, hsa-miR-6735-3p, hsa-miR-6735-5p, hsa-miR-6736-5p, hsa-miR-6737-3p, hsa-miR-6737-5p, hsa-miR-6738-5p, hsa-miR-6739-3p, hsa-miR-6741-3p, hsa-miR-6741-5p,
hsa-miR-6742-3p, hsa-miR-6742-5p, hsa-miR-6744-3p, hsa-miR-6745, hsa-miR-6746-5p, hsa-miR-6747-3p, hsa-miR-6747-5p, hsa-miR-6748-5p, hsa-miR-6749-3p, hsa-miR-675-5p, hsa-miR-6750-5p, hsa-miR-6751-5p, hsa-miR-6752-5p, hsa-miR-6753-5p, hsa-miR-6754-5p, hsa-miR-6755-5p, hsa-miR-6756-5p, hsa-miR-6757-3p, hsa-miR-6758-5p, hsa-miR-6759-3p, hsa-miR-676-5p, hsa-miR-6760-3p, hsa-miR-6760-5p, hsa-miR-6761-5p, hsa-miR-6762-3p,
hsa-miR-6762-5p, hsa-miR-6763-5p, hsa-miR-6764-3p, hsa-miR-6764-5p, hsa-miR-6765-3p, hsa-miR-6765-5p, hsa-miR-6766-5p, hsa-miR-6768-3p, hsa-miR-6769a-3p, hsa-miR-6769a-5p, hsa-miR-6769b-3p, hsa-miR-6769b-5p, hsa-miR-6770-3p, hsa-miR-6770-5p, hsa-miR-6771-5p, hsa-miR-6772-5p, hsa-miR-6773-3p, hsa-miR-6776-5p, hsa-miR-6777-3p, hsa-miR-6777-5p, hsa-miR-6778-3p, hsa-miR-6778-5p, hsa-miR-6779-5p, hsa-miR-6780a-5p, hsa-miR-6780b-5p,
hsa-miR-6781-3p, hsa-miR-6781-5p, hsa-miR-6782-5p, hsa-miR-6783-5p, hsa-miR-6785-5p, hsa-miR-6786-3p, hsa-miR-6787-3p, hsa-miR-6787-5p, hsa-miR-6788-3p, hsa-miR-6788-5p, hsa-miR-6789-3p, hsa-miR-6790-3p, hsa-miR-6791-3p, hsa-miR-6791-5p, hsa-miR-6792-3p, hsa-miR-6795-5p, hsa-miR-6797-3p, hsa-miR-6797-5p, hsa-miR-6798-3p, hsa-miR-6798-5p, hsa-miR-6799-5p, hsa-miR-6800-3p, hsa-miR-6801-3p, hsa-miR-6803-5p, hsa-miR-6804-5p,
hsa-miR-6807-5p, hsa-miR-6808-3p, hsa-miR-6808-5p, hsa-miR-6809-3p, hsa-miR-6810-3p, hsa-miR-6810-5p, hsa-miR-6811-3p, hsa-miR-6811-5p, hsa-miR-6812-3p, hsa-miR-6812-5p, hsa-miR-6813-5p, hsa-miR-6814-5p, hsa-miR-6815-5p, hsa-miR-6816-5p, hsa-miR-6817-3p, hsa-miR-6818-3p, hsa-miR-6819-3p, hsa-miR-6819-5p, hsa-miR-6820-3p, hsa-miR-6821-3p, hsa-miR-6821-5p, hsa-miR-6822-5p, hsa-miR-6824-3p, hsa-miR-6825-5p, hsa-miR-6826-3p,
hsa-miR-6829-3p, hsa-miR-6831-3p, hsa-miR-6831-5p, hsa-miR-6832-3p, hsa-miR-6832-5p, hsa-miR-6833-3p, hsa-miR-6834-5p, hsa-miR-6835-3p, hsa-miR-6835-5p, hsa-miR-6836-3p, hsa-miR-6836-5p, hsa-miR-6837-5p, hsa-miR-6838-3p, hsa-miR-6838-5p, hsa-miR-6840-3p, hsa-miR-6841-3p, hsa-miR-6841-5p, hsa-miR-6842-3p, hsa-miR-6842-5p, hsa-miR-6843-3p, hsa-miR-6844, hsa-miR-6845-3p, hsa-miR-6845-5p, hsa-miR-6846-3p, hsa-miR-6847-5p,
hsa-miR-6848-3p, hsa-miR-6849-3p, hsa-miR-6851-5p, hsa-miR-6853-5p, hsa-miR-6854-5p, hsa-miR-6855-3p, hsa-miR-6855-5p, hsa-miR-6856-5p, hsa-miR-6857-5p, hsa-miR-6858-3p, hsa-miR-6858-5p, hsa-miR-6859-3p, hsa-miR-6859-5p, hsa-miR-6860, hsa-miR-6861-5p, hsa-miR-6862-5p, hsa-miR-6864-3p, hsa-miR-6865-5p, hsa-miR-6866-3p, hsa-miR-6866-5p, hsa-miR-6867-3p, hsa-miR-6867-5p, hsa-miR-6868-3p, hsa-miR-6869-5p, hsa-miR-6870-5p,
hsa-miR-6871-3p, hsa-miR-6872-3p, hsa-miR-6873-3p, hsa-miR-6873-5p, hsa-miR-6875-3p, hsa-miR-6875-5p, hsa-miR-6876-3p, hsa-miR-6876-5p, hsa-miR-6877-3p, hsa-miR-6877-5p, hsa-miR-6878-3p, hsa-miR-6878-5p, hsa-miR-6879-3p, hsa-miR-6879-5p, hsa-miR-6880-5p, hsa-miR-6881-3p, hsa-miR-6883-3p, hsa-miR-6883-5p, hsa-miR-6884-3p, hsa-miR-6884-5p, hsa-miR-6885-3p, hsa-miR-6887-5p, hsa-miR-6888-5p, hsa-miR-6889-3p, hsa-miR-6889-5p,
hsa-miR-6890-3p, hsa-miR-6890-5p, hsa-miR-6891-3p, hsa-miR-6892-3p, hsa-miR-6893-3p, hsa-miR-6893-5p, hsa-miR-6894-5p, hsa-miR-6895-3p, hsa-miR-7-1-3p, hsa-miR-7-2-3p, hsa-miR-7-5p, hsa-miR-708-3p, hsa-miR-708-5p, hsa-miR-7106-5p, hsa-miR-7107-5p, hsa-miR-7110-3p, hsa-miR-7110-5p, hsa-miR-7111-3p, hsa-miR-7111-5p, hsa-miR-7113-3p, hsa-miR-7113-5p, hsa-miR-7150, hsa-miR-7151-3p, hsa-miR-7151-5p, hsa-miR-7152-3p,
hsa-miR-7152-5p, hsa-miR-7154-5p, hsa-miR-7156-5p, hsa-miR-7157-3p, hsa-miR-7158-3p, hsa-miR-7158-5p, hsa-miR-7159-3p, hsa-miR-7159-5p, hsa-miR-7160-5p, hsa-miR-7162-3p, hsa-miR-744-3p, hsa-miR-744-5p, hsa-miR-7515, hsa-miR-760, hsa-miR-761, hsa-miR-764, hsa-miR-766-3p, hsa-miR-766-5p, hsa-miR-767-5p, hsa-miR-769-5p, hsa-miR-7703, hsa-miR-7704, hsa-miR-7705, hsa-miR-7843-5p, hsa-miR-7844-5p,
hsa-miR-7845-5p, hsa-miR-7847-3p, hsa-miR-7851-3p, hsa-miR-7852-3p, hsa-miR-7853-5p, hsa-miR-7854-3p, hsa-miR-7855-5p, hsa-miR-7856-5p, hsa-miR-7973, hsa-miR-7977, hsa-miR-802, hsa-miR-8052, hsa-miR-8053, hsa-miR-8054, hsa-miR-8055, hsa-miR-8056, hsa-miR-8057, hsa-miR-8058, hsa-miR-8059, hsa-miR-8060, hsa-miR-8063, hsa-miR-8064, hsa-miR-8068, hsa-miR-8071, hsa-miR-8072,
hsa-miR-8073, hsa-miR-8081, hsa-miR-8082, hsa-miR-8085, hsa-miR-8088, hsa-miR-8485, hsa-miR-873-3p, hsa-miR-873-5p, hsa-miR-874-3p, hsa-miR-875-5p, hsa-miR-877-3p, hsa-miR-877-5p, hsa-miR-885-5p, hsa-miR-887-3p, hsa-miR-887-5p, hsa-miR-888-3p, hsa-miR-888-5p, hsa-miR-889-3p, hsa-miR-891a-5p, hsa-miR-891b, hsa-miR-892a, hsa-miR-892b, hsa-miR-892c-3p, hsa-miR-9-3p, hsa-miR-9-5p,
hsa-miR-920, hsa-miR-922, hsa-miR-92a-2-5p, hsa-miR-92a-3p, hsa-miR-92b-3p, hsa-miR-92b-5p, hsa-miR-93-3p, hsa-miR-93-5p, hsa-miR-935, hsa-miR-936, hsa-miR-937-5p, hsa-miR-939-3p, hsa-miR-939-5p, hsa-miR-940, hsa-miR-941, hsa-miR-942-5p, hsa-miR-9500, hsa-miR-96-5p, hsa-miR-98-3p, hsa-miR-98-5p, hsa-miR-99a-5p
